Paranoid Schizophrenia
Homo sapiens, Harmonizome dataset DisGeNET Gene-Disease Associations

A schizophrenia that involves delusions or auditory hallucinations of persecution or being plotted against without thought disorder, disorganized behavior, or affective flattening. (Human Disease Ontology, DOID_1229)

Link: https://www.disgenet.org/browser/0/1/0/C0036349
Set type: disease
Association: gene-disease associations curated from genetic association studies
Measurement: genetic association by data aggregation from genome-wide association and other genetic association studies

Genes (51):
ABO ALDH3B1 BDNF CALR CCKAR CCL2 CNR1 COMT CUX1 CYP1A2 CYP2B6 DDC DPYSL2 DRD5 DRP2 HCLS1 HLA-A HLA-DRB4 HSPA1A HSPA1B HSPA1L HTR1A HTR2A IFNG IFNGR2
IL10 IL1RN IL2 IL2RB IL4 IL6 KHSRP MAOA MAOB NGFR NTRK2 PAX6 PSIP1 RELN S100B SERPINE1 SIGLEC7 TCF3 TERT TH TNF TNFRSF1A TNFRSF1B TPH1 TPH2
YWHAZ
